Set: Human rhinovirus B26 1D
Species: Homo sapiens
Database: Enrichr library Virus-Host PPI P-HIPSTer 2020
Set type: human proteins that interact, or are predicted to interact, with a virus or viral protein
Resource: http://phipster.org/

Genes (35):
- LILRB2 (leukocyte immunoglobulin like receptor B2)
- SRC (SRC proto-oncogene, non-receptor tyrosine kinase)
- EVL (Enah/Vasp-like)
- VSTM2B (V-set and transmembrane domain containing 2B)
- KIR3DS1 (killer cell immunoglobulin like receptor, three Ig domains and short cytoplasmic tail 1)
- BAG3 (BAG cochaperone 3)
- STAT3 (signal transducer and activator of transcription 3)
- FASLG (Fas ligand)
- ARHGEF4 (Rho guanine nucleotide exchange factor 4)
- ATM (ATM serine/threonine kinase)
- CD8A (CD8 subunit alpha)
- GRB2 (growth factor receptor bound protein 2)
- CTLA4 (cytotoxic T-lymphocyte associated protein 4)
- FN1 (fibronectin 1)
- BRCA1 (BRCA1 DNA repair associated)
- SCN2B (sodium voltage-gated channel beta subunit 2)
- TIMD4 (T cell immunoglobulin and mucin domain containing 4)
- VCAM1 (vascular cell adhesion molecule 1)
- LILRB1 (leukocyte immunoglobulin like receptor B1)
- SUMO1 (small ubiquitin like modifier 1)
- SRPK2 (SRSF protein kinase 2)
- NPM1 (nucleophosmin 1)
- PFAS (phosphoribosylformylglycinamidine synthase)
- ICAM1 (intercellular adhesion molecule 1)
- CD4 (CD4 molecule)
- ICOS (inducible T cell costimulator)
- HAPLN1 (hyaluronan and proteoglycan link protein 1)
- EP300 (EP300 lysine acetyltransferase)
- DIAPH1 (diaphanous related formin 1)
- B2M (beta-2-microglobulin)
- STAT1 (signal transducer and activator of transcription 1)
- CSNK2A1 (casein kinase 2 alpha 1)
- EZR (ezrin)
- CD8B (CD8 subunit beta)
- CD101 (CD101 molecule)
